# embryonic morphogenesis (GO:0048598)

Organism: Rattus norvegicus
Source: miEAA, GO Annotations indirect mature

microRNAs (10):
rno-miR-200a-3p, rno-miR-200c-3p, rno-miR-9a-5p, rno-miR-215, rno-miR-1-3p, rno-miR-429, rno-miR-192-5p, rno-miR-200b-3p, rno-miR-133a-5p, rno-miR-141-3p
